Chronic Persistent Hepatitis
Homo sapiens, DisGeNET, all sources

UMLS: C0149519
Class: Disease or Syndrome

Score 0.3 or more (22):
ACTA2, ATOX1, ATP7A, CASP3, CAT, CP, GPX1, HGF, IFNA2, KRT7, KRT19, SMAD2, MET, MKI67, MT1A, SOD1, STAT3, TGFB1, CCS, COX17, GNMT, COMMD1

Score 0.1 to 0.3 (6):
F5, IFNG, LIPC, NOS2, OGG1, TF

Score below 0.1, mostly text-mined (5):
- CALCA (calcitonin related polypeptide alpha)
- CHI3L1 (chitinase 3 like 1)
- GPT (glutamic--pyruvic transaminase)
- IGF2 (insulin like growth factor 2)
- KRAS (KRas proto-oncogene, GTPase)
